# ZNF516 (zinc finger protein 516)

Organism: Homo sapiens
Source: ChEA3 tissue library, fibroblast
Content: genes co-expressed with the factor in samples of this tissue

Co-expressed genes (300):
ACTG1P18, RPL19P18, AC108059.1, MED28P4, AC063976.7, PYHIN5P, SOCS5P4, RPL7AP12, TMC8, ZNF518B, TSC1, HIGD1AP5, STAT2, CCL22, ZNF521, RXFP1, CYP17A1, HOATZ, ZC3H11A, UTY, IQCH, SCN3B, STAC2, MTCO3P21, PIAS1,
TP53BP1, PRMT8, DHX58, C6orf141, MTND5P28, ZNF785, CFAP97D1, DUTP6, SEC31A, RPL36P18, ZZEF1, ZDHHC8BP, RPL37P3, USP22, TTBK2, EEF1GP1, IRAK4, KIR3DX1, TAS2R4, ZNF366, AC156455.2, COL11A2, ATXN1, ZNF846, RPL17P1,
SAT1, SKP1P1, LDHBP1, DNAAF9, CBFA2T2, RNF150, RGPD5, EPHA10, MAB21L3, SLC35E2B, ATM, ZNF558, ZBTB8B, SZT2, SEC14L4, DOCK1, FYCO1, RP4-728D4.3, RP11-244F12.1, DPYSL2, SLC9B1, CC2D1A, MTND2P38, CRISPLD2, AC007256.5,
CTCFL, OR7E39P, SLC39A9, RP3-393P12.1, DGKB, RPL31P2, KCNH6, RAP2B, RP5-1068B5.1, TBX6, SNTB2, GNG7, RPS4Y1, HECA, SLC14A2, LRG1, DST, IL10, AR, EFCAB3, NPHS1, RP11-58E21.1, MPIG6B, PFKFB1, RP11-52B19.10,
RP11-439L8.2, GTF2IRD1, IYD, PTGR3, CDKL5, TRPS1, OR7E43P, EEPD1, VPS13C, CSNK1A1, RPS24P8, ZNF665, CTD-3236F5.1, PARP14, RPS16P9, SLC27A1, GPR132, CR1, SBF2, PTEN, PTPN13, ZNF91, UBAP1L, GRIK2, ZNF154,
AC007325.1, DAPK2, RPL7AP57, DAPL1, GP2, SULT2A1, UPK1B, CCDC57, RP13-383K5.4, RP1-283E3.4, PDGFRA, FTLP5, RPL7P61, GPATCH8, LILRA6, RP11-264F23.1, NCCRP1, PGAM1P9, CFAP418, AC092570.4, TEP1, CREBRF, FAM13A, WNT5A, NBAS,
NKTR, GOLGA8N, TANC1, GPR12, FAM174B, TNRC6B, ZIK1P1, RSPH3, TCF4, PXK, FCRL2, SMPD4P1, TMEM78, PCDHB11, VAV1, SNX29, R3HDM2, SDR42E1, TNS3, RBMS3, AC144530.1, RAB8B, CTTN, SNRPFP1, RP11-337C18.4,
REV3L, PYGM, RP11-805L22.2, ZBED6, STKLD1, LPIN1, FRRS1L, FOXL2NB, RP11-362F19.2, TAF8, MASP1, SLC25A42, RPL36AP15, FUT6, SEMA5A, NEIL1, FNIP1, FAT4, RP11-346D6.4, ASH1L, RPL23AP41, CACNA1C, G6PC2, CAGE1, MAPT,
BNIP3L, ARID5B, SH3BP2, BCAS1, KIAA0513, CH17-13I23.1, BNC2, NXN, ITGAL, ANKRD30BP2, HERC1, PDE4DIP, TBC1D24, TBL1XR1, AKAP13, WNT9B, ZNF746, TMEM239, SRGAP3, BNIPL, SLC47A1, RP13-235E23.1, RPS26P55, LDHAL6CP, PEAK1,
RPSAP63, VPS13B, EYS, INPP4B, SLC36A2, NBPF14, GOLGA3, ZNF471, TNKS, SNX29P2, ARPC3P2, CEACAM22P, RPS7P12, ZNF169, CCDC142, MECP2, SSBP2, HIPK3, WDFY3, HSP90AA6P, NBEAL1, NF1, FARP1, RP11-452K12.6, ZNF662,
SPIDR, RP11-9D8.1, IKZF3, PLEKHH3, DNAH7, RP11-486A14.1, PDZRN3, FOS, TCAM1P, BLTP1, ATG14, ANKRD28, H6PD, ACKR2, RPL12P17, SPCS2P4, EEF1A1P2, CYP4V2, AFF3, SLC13A5, PSPN, EEF1A1P25, ENOSF1, CAPNS2, AC010677.5,
RP11-85G20.2, IQCN, SIM1, RP11-371A22.1, BIRC6, HECTD4, ZNF621, ANKRD45, ZNF594, C5AR1, FUT1, RPS26P47, DDC, MYLK, TMEM105, DDX3Y, ZNF321P, EVC, ZBTB4, PRKCA, CHP1, TSHZ1, USP9Y, YWHAQP5, SNX18
